GO term: positive regulation of (1->3)-beta-D-glucan biosynthetic process
Species: Candida dubliniensis CD36
Database: Gene Ontology annotations
Description: Any process that increases the frequency, rate or extent of the chemical reactions and pathways resulting in the formation of (1->3)-beta-D-glucans.
Identifier: GO:0060635
Synonyms: positive regulation of 1,3-beta-D-glucan biosynthetic process
Parent terms: is a positive regulation of macromolecule biosynthetic process; is a regulation of (1->3)-beta-D-glucan biosynthetic process; is a positive regulation of carbohydrate metabolic process
Regulates: positively regulates (1->3)-beta-D-glucan biosynthetic process
Child terms with annotated genes: positive regulation of regulation of ascospore wall (1->3)-beta-D-glucan biosynthetic process (2)
Aspect: biological process
Evidence codes: IEA electronic annotation

Genes annotated directly (1):
- RHO1 (Rho family GTPase): acts upstream of or within, IEA

Further genes annotated to more specific terms (1):
ROM2
